positive regulation of heparan sulfate proteoglycan biosynthetic process
Xenopus tropicalis, Gene Ontology annotations

Any process that increases the rate, frequency or extent of heparan sulfate proteoglycan biosynthesis. Heparan sulfate proteoglycan biosynthetic processes are the chemical reactions and pathways resulting in the formation of the heparan sulfate proteoglycan, which consists of a core protein linked to a heparan sulfate glycosaminoglycan. The heparan sulfate chain is composed of the repeating disaccharide unit beta-(1,4)-N-acetyl-D-glucosamine-alpha-(1,4)-hexuronic acid.

Identifier: GO:0010909
Parent terms: is a regulation of heparan sulfate proteoglycan biosynthetic process; is a positive regulation of proteoglycan biosynthetic process; is a positive regulation of protein O-linked glycosylation
Regulates: positively regulates heparan sulfate proteoglycan biosynthetic process
Aspect: biological process
Evidence codes: ISS sequence or structural similarity

Genes annotated directly (1):
- pxylp1 (2-phosphoxylose phosphatase 1): acts upstream of or within, ISS
